Clethrionomys californicus: curated Gene Ontology annotations
Source: UniProt-GOA
Evidence codes: ISS sequence or structural similarity

mitochondrial inner membrane (cellular component, GO:0005743)
- MT-CYB (Cytochrome b): located in, ISS
